TFE3 (transcription factor binding to IGHM enhancer 3)
Homo sapiens, ChEA3 tissue library, fibroblast

Content: genes co-expressed with the factor in samples of this tissue

Co-expressed genes (300):
AP2A1, MINK1, ARHGAP23, MLLT1, GNAI2, SYDE1, NIBAN2, NDST1, ZC3H7B, GRINA, WIZ, MGAT4B, PLXNB2, BCL9L, GNB2, PRKACA, MYO1C, LASP1, WDTC1, SELENON, ATN1, FKBP10, ARHGDIA, NUCB1, RAB5C,
ZNF865, RAB11FIP5, DLST, ERGIC1, PIEZO1, INF2, CEP170B, MAP7D1, ABCA2, FURIN, MAPKAPK2, PEA15, SCAF1, KIRREL1, PIP5K1C, PPP1R18, RAB11FIP3, CIC, HDAC7, CNOT12, CDC42BPB, CTSZ, TMEM184B, SORBS3, MRC2,
PACS1, GNA11, CIZ1, CHPF2, LAMP1, FBRS, TBC1D9B, TIMP2, ABL1, POFUT2, TRAF7, ERF, RAPGEF1, PPP1R12C, CLSTN1, PLXND1, TNRC18, RIN3, SLC38A10, CTIF, ZDHHC8, ANXA6, TSC22D4, SDF4, SKI,
BTBD2, LRP10, LAMB2, ZYX, GSK3A, TRIM8, GNA12, PPP6R1, SRC, GPC1, MGRN1, CTDSP1, PPP1R9B, NELFB, CD81, NFE2L1, SUN2, MAP4, DNAJB2, EML3, RASA3, CUEDC1, AP2A2, ECE1, LMF2,
ANKRD52, UBE2Z, P4HB, ATXN7L3, TLE5, UBXN6, HNRNPUL2-BSCL2, MAST2, MGAT1, PLEKHM2, EHBP1L1, ISY1-RAB43, ZFAND3, TLN1, TTYH3, ADGRA2, NLGN2, MAN2B1, ANAPC2, CDC42EP1, SEC61A1, MARVELD1, GNB1, CTDNEP1, FLNA,
ATP8B2, FLII, GIPC1, LOXL1, PPDPF, EXOC7, CD248, NCOR2, LZTS2, RIPOR1, RAB35, PLXNA1, CNTNAP1, PXN, ABR, RIC8A, RRBP1, MYO9B, PNPLA6, ZBTB47, CD99L2, SLC4A2, CD151, INPPL1, EHD2,
CARM1, RAI1, USF2, VASN, PTPA, SCYL1, GPR107, ZMIZ2, CLIP2, RPS6KA4, EVI5L, MPRIP, LRP1, TMEM250, OSBPL5, SLC2A4RG, ZDHHC5, TMEM240, CLPTM1, ZBTB7B, GALNT2, PLBD2, COL6A2, ADD1, CAVIN1,
CAMTA2, INTS1, ZNF358, CHTF8, SBNO2, CYB5R3, ATF6B, RAB1B, HSPG2, CERCAM, SHC1, SEC16A, CAPN1, MMP14, STIM1, ELK1, TESK1, COL1A1, ACTN4, TNFSF12, AKT1, RXRA, SLC39A7, DAB2IP, NFIX,
KANK2, TMEM259, TNFRSF1A, AKT1S1, BCAR1, MAN2B2, DLGAP4, FLNC, MEGF8, PCDHGC3, SLC9A1, MXRA8, G6PD, FSCN1, BLTP2, DMPK, BCL2L2, EMILIN1, SIRPA, DLG4, SMPD1, SZRD1, ADCY6, CTDSP2, LIMK1,
CSNK1G2, SH3BP5L, DVL3, DCTN1, KLF16, PGAP6, KDELR1, PRKCSH, TBKBP1, USP20, ZNF512B, RGP1, HOMER3, RXRB, GANAB, MEF2D, COL6A1, ST6GALNAC6, IQSEC1, MAPK3, EVC, STAT6, GLIS2, CHPF, MXRA7,
TEX261, SAMD4B, NACC1, CYTH3, YKT6, SLC12A4, TNS2, TGOLN2, BAG6, DAPK3, RARA, ZBTB4, ADAM15, SH3GL1, BAHCC1, RING1, PTMS, TMEM214, IGFBP4, PRR12, FAM20C, APH1A, KCTD11, PIK3R2, COL1A2,
COL16A1, B4GALT2, RAB5B, PHF1, PLEC, NOMO1, MYOF, ULK1, PPARD, DENND5A, ZER1, APP, DGKZ, TSPAN17, FKBP8, LZTR1, REXO1, UPF1, AGPAT3, TPRG1L, RUSF1, VAV2, LTBP3, AGPAT1, IRAK1
